# prostate cancer cell line

Organism: Homo sapiens
Source: TISSUES (Jensen lab), knowledge channel; confidence from 1 to 5
Aspect: BrendaTissueOBO

Genes annotated directly: confidence 4, UniProtKB-RC (89):
- RGS3 (regulator of G protein signaling 3)
- CTTN (cortactin)
- AGR2 (anterior gradient 2, protein disulphide isomerase family member)
- CACNA1G (calcium voltage-gated channel subunit alpha1 G)
- FBXO25 (F-box protein 25)
- G3BP1 (G3BP stress granule assembly factor 1)
- CTNNA1 (catenin alpha 1)
- FOLH1 (folate hydrolase 1)
- USP2 (ubiquitin specific peptidase 2)
- NOP56 (NOP56 ribonucleoprotein)
- NSD1 (nuclear receptor binding SET domain protein 1)
- SMAD6 (SMAD family member 6)
- DNMT1 (DNA methyltransferase 1)
- APAF1 (apoptotic peptidase activating factor 1)
- MAP4 (microtubule associated protein 4)
- STEAP4 (STEAP4 metalloreductase)
- SCFD1 (sec1 family domain containing 1)
- XPC (XPC complex subunit, DNA damage recognition and repair factor)
- PRKAR2A (protein kinase cAMP-dependent type II regulatory subunit alpha)
- EIF4EBP1 (eukaryotic translation initiation factor 4E binding protein 1)
- KLK4 (kallikrein related peptidase 4)
- IGF2R (insulin like growth factor 2 receptor)
- TOP2B (DNA topoisomerase II beta)
- CLNS1A (chloride nucleotide-sensitive channel 1A)
- MX1 (MX dynamin like GTPase 1)
- JTB (jumping translocation breakpoint)
- ZFPM1 (zinc finger protein, FOG family member 1)
- FRYL (FRY like transcription coactivator)
- YBX1 (Y-box binding protein 1)
- TMEFF2 (transmembrane protein with EGF like and two follistatin like domains 2)
- TFRC (transferrin receptor)
- PCDH11Y (protocadherin 11 Y-linked)
- EEF1B2 (eukaryotic translation elongation factor 1 beta 2)
- OAS3 (2'-5'-oligoadenylate synthetase 3)
- PSCA (prostate stem cell antigen)
- CTNND1 (catenin delta 1)
- NUCKS1 (nuclear casein kinase and cyclin dependent kinase substrate 1)
- HNRNPU (heterogeneous nuclear ribonucleoprotein U)
- USP10 (ubiquitin specific peptidase 10)
- SMN2 (survival of motor neuron 2, centromeric)
- SMN1 (survival of motor neuron 1, telomeric)
- PSMA3 (proteasome 20S subunit alpha 3)
- CERS2 (ceramide synthase 2)
- PFKL (phosphofructokinase, liver type)
- RNF113A (ring finger protein 113A)
- MYH9 (myosin heavy chain 9)
- MCM3 (minichromosome maintenance complex component 3)
- NUCLEOLIN (nucleolin multifunctional protein)
- CSTA (cystatin A)
- TRPM8 (transient receptor potential cation channel subfamily M member 8)
- PWP1 (PWP1 homolog, endonuclein)
- MTHFD1 (methylenetetrahydrofolate dehydrogenase, cyclohydrolase and formyltetrahydrofolate synthetase 1)
- NDRG1 (N-myc downstream regulated 1)
- CTPS1 (CTP synthase 1)
- STK39 (serine/threonine kinase 39)
- PGRMC1 (progesterone receptor membrane component 1)
- DSC1 (desmocollin 1)
- LRRC26 (leucine rich repeat containing 26)
- MAGED2 (MAGE family member D2)
- ALKBH3 (alkB homolog 3, alpha-ketoglutarate dependent dioxygenase)
- GAPDH (glyceraldehyde-3-phosphate dehydrogenase)
- PCOTH (prostate and testis expressed opposite C1QTNF9B and MIPEP)
- TMPO (thymopoietin)
- ARHGEF26 (Rho guanine nucleotide exchange factor 26)
- MAP1B (microtubule associated protein 1B)
- CMTM5 (CKLF like MARVEL transmembrane domain containing 5)
- PBOV1 (prostate and breast cancer overexpressed 1)
- HDAC1 (histone deacetylase 1)
- JPT1 (Jupiter microtubule associated homolog 1)
- BCLAF1 (BCL2 associated transcription factor 1)
- PTGES3 (prostaglandin E synthase 3)
- SKP2 (S-phase kinase associated protein 2)
- HNRNPA3 (heterogeneous nuclear ribonucleoprotein A3)
- PCDH11X (protocadherin 11 X-linked)
- DKC1 (dyskerin pseudouridine synthase 1)
- HDGF (heparin binding growth factor)
- EEF1D (eukaryotic translation elongation factor 1 delta)
- EIF5B (eukaryotic translation initiation factor 5B)
- SPDEF (SAM pointed domain containing ETS transcription factor)
- MCM2 (minichromosome maintenance complex component 2)
- PIK3C2G (phosphatidylinositol-4-phosphate 3-kinase catalytic subunit type 2 gamma)
- MFAP1 (microfibril associated protein 1)
- AMACR (alpha-methylacyl-CoA racemase)
- PERP (p53 apoptosis effector related to PMP22)
- FZD1 (frizzled class receptor 1)
- PDAP1 (PDGFA associated protein 1)
- CNOT12 (CCR4-NOT transcription complex subunit 12)
- RALY (RALY heterogeneous nuclear ribonucleoprotein)
- EIF2AK2 (eukaryotic translation initiation factor 2 alpha kinase 2)

Identifier: BTO:0001033
Parent terms: is a prostate gland cell line
